Disease: immunodeficiency 80
Species: Homo sapiens
Database: Alliance of Genome Resources disease annotations
Description: A primary immunodeficiency disease that is characterized by variable manifestations and that has material basis in compound heterozygous mutation in the MCM10 gene on chromosome 10p13.
Identifier: DOID:0061051
Synonyms: IMD80; immunodeficiency 80 with or without cautosomal recessive inheritancediomyopathy; immunodeficiency-80 with or without congenital cardiomyopathy; MCM10 deficiency
Parent terms: is a autosomal recessive disease; is a primary immunodeficiency disease
Evidence codes: IAGP association of genotype and phenotype

Associated genes (1):
- MCM10 (minichromosome maintenance 10 replication initiation factor): implicated, IAGP
